Organism: Homo sapiens
Source: miEAA, NPInter precursor

microRNAs (2):
hsa-mir-107, hsa-mir-196a-2

microRNA set: AP000351.8
